NUMBL (Homo sapiens): relations recorded in MSigDB transcription factor motif sets

NUMBL has its expression controlled by E4F1; EGR1; EGR2; EGR3; LEF1; LMO2; MAFG; MAZ; MYOD1; NF1; PAX4; REPIN1; SOX9; SP1; TAL1; TCF3; TCF4; TFAP4; VDR; ZEB1.